Relations of Homo sapiens HBM in curated interaction databases, through Pathway Commons

HBM interacts with BPIFA1 (IntAct/BioGRID) [PMID 28514442, 33961781]; BPIFB1 (IntAct/BioGRID) [PMID 28514442, 33961781]; CST1 (IntAct/BioGRID) [PMID 28514442]; CST4 (IntAct/BioGRID) [PMID 28514442, 33961781]; DMBT1 (IntAct/BioGRID) [PMID 28514442, 33961781]; HBB (IntAct/BioGRID) [PMID 32296183]; HBG2 (IntAct/BioGRID) [PMID 32296183]; HBZ (IntAct/BioGRID) [PMID 32296183]; IGHA1 (IntAct) [PMID 28514442]; IGHA2 (IntAct) [PMID 28514442]; IGKC (IntAct) [PMID 28514442]; JCHAIN (IntAct/BioGRID) [PMID 28514442, 33961781]; LACRT (IntAct/BioGRID) [PMID 28514442, 33961781]; LCN1 (IntAct/BioGRID) [PMID 28514442, 33961781]; LRRK2 (IntAct) [PMID 24687852]; LTF (IntAct/BioGRID) [PMID 28514442, 33961781]; LYZ (IntAct/BioGRID) [PMID 28514442]; MUC5AC (IntAct/BioGRID) [PMID 28514442, 33961781]; MUC5B (IntAct/BioGRID) [PMID 28514442, 33961781]; PIGR (IntAct/BioGRID) [PMID 28514442, 33961781]; PPIA (BioGRID) [PMID 28514442, 33961781]; PPIB (BioGRID) [PMID 28514442, 33961781]; PRR4 (IntAct/BioGRID) [PMID 28514442, 33961781]; PSMD10 (BioGRID) [PMID 28514442, 33961781]; SCGB1D1 (IntAct/BioGRID) [PMID 28514442, 33961781].
HBM interacts with SCGB2A1 (IntAct/BioGRID) [PMID 28514442, 33961781]; TRAF2 (IntAct) [PMID 32296183]; VIRMA (IntAct/BioGRID) [PMID 32296183]; XRCC1 (BioGRID) [PMID 28514442, 33961781]; ZG16B (IntAct/BioGRID) [PMID 28514442, 33961781].